Organism: Danio rerio
Source: Alliance of Genome Resources disease annotations
Evidence codes: IEA electronic annotation

Associated genes (1):
- kcnj11 (potassium inwardly rectifying channel subfamily J member 11): implicated via orthology, IEA based on KCNJ11 (Hsa)

Disease: maturity-onset diabetes of the young type 13
A maturity-onset diabetes of the young that has material basis in heterozygous mutation in the KCNJ11 gene on chromosome 11p15.
Identifier: DOID:0111110
Synonyms: MODY13; MODY type 13
Parent terms: is a maturity-onset diabetes of the young
